Organism: Caenorhabditis elegans
Source: Gene Ontology annotations
Aspect: molecular function
Evidence codes: IBA biological aspect of ancestor; IEA electronic annotation

Genes annotated directly (5):
- F40F9.10: enables, IBA
- C53A5.17: enables, IBA
- C35D10.12: enables, IEA
- alkb-8 (Fe2OG dioxygenase domain-containing protein): enables, IEA
- R74.7: enables, IEA

Further genes annotated to more specific terms (14):
metl-2, C23G10.7, C04F5.8, thum-3, trm-61A, T14B4.1, nsun-4, trmt-10A, metl-1, trm-2A, trm-1, Y49A3A.3, nsun-2, Y71F9AL.1

GO term: tRNA methyltransferase activity
Catalysis of the transfer of a methyl group from a donor to a nucleoside residue in a tRNA molecule. The methyl group can be transfered to the nucleobase or to the ribose group of the nucleoside.
Identifier: GO:0008175
Parent terms: is a RNA methyltransferase activity; is a catalytic activity, acting on a tRNA
Child terms with annotated genes: tRNA (uridine) methyltransferase activity (4); tRNA (guanine) methyltransferase activity (9); tRNA (adenine) methyltransferase activity (2); tRNA (cytidine) methyltransferase activity (5)
